response to salt stress (GO:0009651)
Drosophila melanogaster, FlyEnrichr library GO Biological Process GeneRIF

Set type: genes linked to the term through PubMed papers that mention both

Genes (13):
- 192347
- Bin1 (Bicoid interacting protein 1)
- fray (frayed)
- Gadd45 (Growth arrest and DNA damage-inducible 45)
- Ire1 (Inositol-requiring enzyme-1)
- Keap1 (Keap1)
- mir-bft (bereft)
- Ncc69 (sodium chloride cotransporter 69)
- Nha1 (Na[+]/H[+] hydrogen antiporter 1)
- Nha2 (Na[+]/H[+] hydrogen antiporter 2)
- salt (salty dog)
- Sumo (Small ubiquitin like modifier)
- Wnk (Wnk kinase)
